# NADPH-hemoprotein reductase activity

Organism: Dictyostelium discoideum
Source: Gene Ontology annotations
Aspect: molecular function
Evidence codes: IBA biological aspect of ancestor; IEA electronic annotation; ISS sequence or structural similarity

Catalysis of the reaction: NADPH + H+ + n oxidized hemoprotein = NADP+ + n reduced hemoprotein.

Genes annotated directly (2):
- redA (NADPH-cytochrome-P450 oxidoreductase): enables, ISS PMID:18218133
- redB (NADPH-cytochrome-P450 oxidoreductase): enables, IEA; IBA

Identifier: GO:0003958
Synonyms: NADPH-ferrihemoprotein reductase activity; NADPH:cytochrome c reductase activity; NADPH:cytochrome P450 reductase activity
Parent terms: is a oxidoreductase activity, acting on NAD(P)H, heme protein as acceptor
